# LYS14 (Lys14p)

Organism: Saccharomyces cerevisiae
Source: TFLink, small-scale evidence

Targets (7):
- LYS20 (homocitrate synthase LYS20): tag visualisation by fluorescence [Yeastract]; PMID 22416120, 24170807
- LYS9 (saccharopine dehydrogenase (NADP+, L-glutamate-forming)): northern blot,tag visualisation by fluorescence [Yeastract]; PMID 22416120, 3123231, 24170807
- LYS2 (L-aminoadipate-semialdehyde dehydrogenase): tag visualisation by fluorescence [Yeastract]; PMID 2013406, 22416120, 24170807
- LYS4 (homoaconitate hydratase LYS4): tag visualisation by enzyme assay,tag visualisation by fluorescence [Yeastract]; PMID 9701810, 22416120, 24170807
- LYS1 (saccharopine dehydrogenase (NAD+, L-lysine-forming)): northern blot,tag visualisation by fluorescence [Yeastract]; PMID 22416120, 3123231, 24170807
- LYS12 (homoisocitrate dehydrogenase): tag visualisation by fluorescence [Yeastract]; PMID 22416120, 24170807
- LYS21 (homocitrate synthase LYS21): tag visualisation by enzyme assay [Yeastract]; PMID 9701810, 24170807
